Organism: Rattus norvegicus
Source: miEAA, GO Annotations indirect mature

microRNAs (17):
- rno-miR-100-5p
- rno-miR-223-3p
- rno-miR-16-5p
- rno-miR-29a-3p
- rno-miR-99a-5p
- rno-miR-15b-5p
- rno-miR-30a-3p
- rno-miR-34a-5p
- rno-miR-542-3p
- rno-miR-1-3p
- rno-miR-383-5p
- rno-miR-327
- rno-miR-133a-3p
- rno-miR-99b-5p
- rno-miR-139-5p
- rno-miR-30a-5p
- rno-miR-7a-5p

microRNA set: establishment of localization in cell (GO:0051649)
